Organism: Homo sapiens
Source: DGIdb

Targets (5):
- BRCA1 (BRCA1 DNA repair associated): DTC
- MAPT (microtubule associated protein tau): DTC
- MTOR (mechanistic target of rapamycin kinase): DTC
- RAD52 (RAD52 DNA repair protein): DTC
- TP53 (tumor protein p53): DTC

Compound: TCMDC-125575
